Organism: Homo sapiens
Source: miEAA, NPInter mature

microRNAs (92):
hsa-miR-1197, hsa-miR-1200, hsa-miR-1228-3p, hsa-miR-1249-3p, hsa-miR-125b-2-3p, hsa-miR-1271-5p, hsa-miR-1293, hsa-miR-1306-3p, hsa-miR-130b-3p, hsa-miR-135a-5p, hsa-miR-135b-3p, hsa-miR-146b-3p, hsa-miR-1470, hsa-miR-149-3p, hsa-miR-184, hsa-miR-1908-5p, hsa-miR-1913, hsa-miR-1914-3p, hsa-miR-193b-3p, hsa-miR-194-3p, hsa-miR-204-5p, hsa-miR-205-5p, hsa-miR-2110, hsa-miR-2113, hsa-miR-2114-3p,
hsa-miR-2116-3p, hsa-miR-214-3p, hsa-miR-218-1-3p, hsa-miR-25-3p, hsa-miR-298, hsa-miR-3064-3p, hsa-miR-3074-3p, hsa-miR-3121-3p, hsa-miR-3144-3p, hsa-miR-3153, hsa-miR-3165, hsa-miR-3176, hsa-miR-3179, hsa-miR-32-3p, hsa-miR-320b, hsa-miR-320c, hsa-miR-324-3p, hsa-miR-326, hsa-miR-328-3p, hsa-miR-335-3p, hsa-miR-338-3p, hsa-miR-339-3p, hsa-miR-33b-3p, hsa-miR-342-3p, hsa-miR-346,
hsa-miR-362-3p, hsa-miR-363-3p, hsa-miR-367-3p, hsa-miR-423-3p, hsa-miR-4325, hsa-miR-4329, hsa-miR-4458, hsa-miR-4500, hsa-miR-485-3p, hsa-miR-486-3p, hsa-miR-500b-5p, hsa-miR-502-3p, hsa-miR-515-3p, hsa-miR-516a-3p, hsa-miR-519e-3p, hsa-miR-545-3p, hsa-miR-548p, hsa-miR-548q, hsa-miR-550a-5p, hsa-miR-568, hsa-miR-590-3p, hsa-miR-602, hsa-miR-604, hsa-miR-608, hsa-miR-629-3p,
hsa-miR-644a, hsa-miR-646, hsa-miR-6504-3p, hsa-miR-655-3p, hsa-miR-663a, hsa-miR-664a-3p, hsa-miR-665, hsa-miR-668-3p, hsa-miR-675-3p, hsa-miR-711, hsa-miR-744-3p, hsa-miR-874-3p, hsa-miR-891b, hsa-miR-92a-1-5p, hsa-miR-92b-3p, hsa-miR-942-5p, hsa-miR-96-3p

microRNA set: PPP1R12C
